urethral obstruction
Xenopus laevis, Alliance of Genome Resources disease annotations

Partial or complete blockage in any part of the URETHRA that can lead to difficulty or inability to empty the URINARY BLADDER. It is characterized by an enlarged, often damaged, bladder with frequent urges to void.

Identifier: DOID:12577
Synonyms: obstruction of urethra; urethral obstructions
Parent terms: is a urinary tract obstruction; is a urethral disease
Child terms with annotated genes: bladder neck obstruction (1)
Evidence codes: IEA electronic annotation

Associated genes (3):
- bnc2.L (basonuclin zinc finger protein 2 L homeolog): implicated via orthology, IEA based on BNC2 (Hsa)
- bnc2.S (basonuclin zinc finger protein 2 S homeolog): implicated via orthology, IEA based on BNC2 (Hsa)
- cyp19a1.L (cytochrome P450 family 19 subfamily A member 1 L homeolog): implicated via orthology, IEA based on CYP19A1 (Hsa)
